Organism: Homo sapiens
Source: Enrichr library DisGeNET
Set type: genes associated with a disease
Resource: https://www.disgenet.org

Genes (37):
- ABCC2 (ATP binding cassette subfamily C member 2)
- ADAR (adenosine deaminase RNA specific)
- ARF1 (ARF GTPase 1)
- ARF6 (ARF GTPase 6)
- ATG16L1 (autophagy related 16 like 1)
- CLDN2 (claudin 2)
- CLEC12A (C-type lectin domain family 12 member A)
- EZR (ezrin)
- HAMP (hepcidin antimicrobial peptide)
- HSPA4 (heat shock protein family A (Hsp70) member 4)
- IFN1@ (interferon, type 1, cluster)
- IFNG (interferon gamma)
- IL12B (interleukin 12B)
- IL15 (interleukin 15)
- IL17A (interleukin 17A)
- IL18 (interleukin 18)
- IL1B (interleukin 1 beta)
- IL23A (interleukin 23 subunit alpha)
- IL23R (interleukin 23 receptor)
- IL24 (interleukin 24)
- KAT5 (lysine acetyltransferase 5)
- KRT20 (keratin 20)
- LBP (lipopolysaccharide binding protein)
- MS4A1 (membrane spanning 4-domains A1)
- MYD88 (MYD88 innate immune signal transduction adaptor)
- NCAM1 (neural cell adhesion molecule 1)
- NLRC4 (NLR family CARD domain containing 4)
- NOD2 (nucleotide binding oligomerization domain containing 2)
- NT5C2 (5'-nucleotidase, cytosolic II)
- OPTN (optineurin)
- PTGS2 (prostaglandin-endoperoxide synthase 2)
- SNX1 (sorting nexin 1)
- SPI1 (Spi-1 proto-oncogene)
- TLR4 (toll like receptor 4)
- TNF (tumor necrosis factor)
- TRIM32 (tripartite motif containing 32)
- UCHL5 (ubiquitin C-terminal hydrolase L5)

Set: Salmonella infections
